Organism: Canis lupus familiaris
Source: Gene Ontology annotations
Aspect: cellular component
Evidence codes: IBA biological aspect of ancestor; IEA electronic annotation

Genes annotated directly (2):
- TNNC1: part of, IEA
- TNNI1: part of, IEA

Genes annotated directly: part of, IEA; IBA (5):
TNNT2, TNNT1, TNNT3, TNNI2, TNNI3

GO term: troponin complex
A complex of accessory proteins (typically troponin T, troponin I and troponin C) found associated with actin in muscle thin filaments; involved in calcium regulation of muscle contraction.
Identifier: GO:0005861
Parent terms: is a protein-containing complex; part of striated muscle thin filament
Child terms with annotated genes: cardiac Troponin complex (2)
